Kinase: SCYL3 (SCY1 like pseudokinase 3)
Species: Homo sapiens
Database: KEA3, mentha library
Content: binding partners from mentha

Interacting proteins (13):
- CEP19 (centrosomal protein 19)
- GABARAPL2 (GABA type A receptor associated protein like 2)
- BET1 (Bet1 golgi vesicular membrane trafficking protein)
- TMEM17 (transmembrane protein 17)
- TCAF1 (TRPM8 channel associated factor 1)
- GABARAPL1 (GABA type A receptor associated protein like 1)
- TXN2 (thioredoxin 2)
- CD44 (CD44 molecule (IN blood group))
- TGOLN2 (trans-golgi network protein 2)
- TMEM216 (transmembrane protein 216)
- PRKAA2 (protein kinase AMP-activated catalytic subunit alpha 2)
- EZR (ezrin)
- LHX8 (LIM homeobox 8)
